Organism: Homo sapiens
Source: Harmonizome dataset COMPARTMENTS Curated Protein Localization Evidence Scores
Set type: cellular component
Association: protein-cellular component associations by integrating evidence from manual literature curation
Measurement: association by literature curation

Genes (643):
B3GALNT1, NCS1, GRM6, C6orf89, GOPC, STEAP2, FURIN, WHAMM, ABCA7, PLCE1, COPB2, CLN3, HRAS, SGMS2, SGMS1, CREB3, GALNT1, PSEN1, COPB1, GORASP2, SURF4, COPG2, PLK3, HEPACAM2, SREBF2,
SREBF1, RAB21, RAB26, YKT6, COPZ2, COPZ1, GOLIM4, SPPL2A, SPPL2B, AFTPH, CLCN3, RASSF9, B3GNT1, YIF1A, TICAM2, XYLT1, UBIAD1, B4GALT2, B4GALT5, B4GALT4, B4GALT7, CSPG5, ARFGEF1, ARFGEF2, PDCD10,
B4GALT3, B4GALT1, AP2A1, ASAP2, ARHGAP21, RND3, CABP1, NDFIP2, CAV2, CAV1, TMEM59, PMEPA1, FUT1, MGAT1, MGAT2, MGAT3, MGAT5, GNPTAB, RHBDF1, STEAP4, FUT3, FUT4, QSOX1, AGRP, USO1,
TBC1D20, LST1, FUT7, FUT6, FUT5, RAP1GAP, APH1A, ST3GAL3, ST3GAL1, ST3GAL5, ST3GAL4, HID1, ARFIP1, SLC35A1, SLC35A2, VPS54, GOLPH3, COG1, COG7, COG6, COG5, COG4, STK26, STK24, CLSTN3,
GPSM1, ABO, RIC1, ACER2, ACER3, ZG16, MAN1C1, YIPF5, GBP2, GBP1, RIC3, STX16, SCAMP5, AP1G2, RAB36, RAB30, TAPBP, CSGALNACT2, CSGALNACT1, RGP1, COG2, COG3, COG8, LMAN2L, SCOC,
OSBP, DIPK2A, SYBU, CD1E, LMAN1, A4GALT, RAB14, RTN3, B3GALT6, ARSL, VRK1, PSENEN, MARCHF4, MARCHF9, CLSTN2, TMF1, ZFYVE1, EGFR, IL15RA, APC2, ARAP1, DHCR24, TNFRSF1A, SCYL1, RER1,
B4GALT6, ICA1, ZDHHC17, NECAB3, NAA60, NCALD, GOLGA2, GOLGA3, GOLGA4, GOLGA5, PITPNM1, B3GALT4, MAN1A2, B3GAT1, IGF2R, TMED2, CHST4, TMED9, ST6GAL1, GCNT1, RAB6B, CHST12, CHST5, ENTPD6, CHST2,
RAB27B, RAB6A, TMED7, B3GAT2, SPG21, B4GALNT1, PCSK7, RASGRP1, FUT2, SLC35C1, ADAM10, VPS53, TMBIM4, AP1S1, ENTPD4, ITM2B, GCNT2, GPHRB, GPHRA, GOLGB1, HACE1, ATP2C1, SMPD3, SPPL3, RAB33B,
MAN1A1, LARGE1, ARL3, GRB14, PCSK6, DEFA4, BET1, CD74, B3GNT6, DEFA3, DEFA1, B3GNT7, RAB2A, B3GNT3, PROS1, MBTPS2, TLR8, SORL1, B3GNT4, B3GNT5, TLR9, SLC9A7, SLC9A8, BSG, INS,
F7, OPTN, ATP7B, PCSK5, ATF6, DEFA5, MBTPS1, TLR7, HS6ST1, WNT3, LUM, CHST14, CHST15, ST3GAL2, NMNAT2, SEC24C, MUC20, MUC21, SEC24A, SEC24D, SLC35B4, SLC35B2, SLC35B3, HLA-DRB5, ATL1,
GABARAPL2, B3GNT8, WNT4, HS6ST2, SEC24B, F9, HLA-DRB3, WNT6, F2, CHST11, HLA-DRB1, COPG1, CHST13, WNT1, HLA-DRB4, DEFB103A, OGN, VPS41, GPC3, GPC4, GPC5, AP1B1, GPC6, CHPF, SLC35D2,
PRELP, TYR, MUC6, MUC1, MUC2, ST8SIA3, DCN, DEFB1, VCAN, FIG4, GPC2, GPC1, NOTCH1, NOTCH4, GOSR1, ZDHHC13, GJA1, SLC33A1, SACM1L, DNM2, GOLGA7, NOTCH2, NOTCH3, POC1B, NCAN,
MALL, ARFGAP1, DEFB103B, WIPI1, ARCN1, NDST2, AP1M2, MUC5B, HLA-G, HLA-DPB1, SLC30A6, SLC30A7, SLC30A5, C1GALT1C1, HLA-A, WLS, PGAP2, PPIL2, GOSR2, SEC13, HLA-B, VAMP4, TLR3, AP1M1, HLA-DRA,
NDST1, DEFA1B, RAB1A, GLIPR2, HLA-F, ARF3, WNT3A, ARF1, ZDHHC9, BLZF1, HYAL2, GAS6, GBF1, CHPF2, UST, PDGFC, TPTE2, TGFB1, PDGFB, MUCL1, B3GAT3, GXYLT1, FUT8, PREB, GLG1,
NOSIP, BCAN, AP1S3, AP1S2, RAB8A, RAB8B, HLA-E, HLA-C, CHST6, CHST7, TMED3, WNT7B, WNT7A, PDGFA, SEC31A, MAPK8IP3, MUC15, NCAM1, GALNT11, GALNT10, GALNT13, GALNT12, GALNT15, GALNT14, MUC13,
NOS3, MUC12, VAC14, HS3ST3B1, STX10, TRIM23, AGRN, MGAT4A, NGF, PI4KA, HS3ST3A1, GAL3ST1, LLGL1, BGN, CHST1, CHST9, OCRL, ATP2C2, DEFA6, KERA, F10, GOLPH3L, B2M, MAN2A1, MAN2A2,
UNC93B1, PI4KB, HSPG2, MGAT4C, DEFB4A, MGAT4B, CSPG4, C1GALT1, ST6GALNAC4, ST6GALNAC2, OMD, MANEA, HS3ST1, HS3ST2, HS3ST5, HS3ST6, PITPNB, SCFD1, CHST3, ZDHHC21, PDGFD, ST3GAL6, SH3GL2, HS2ST1, SDC4,
SDC3, SDC2, SDC1, ST8SIA2, ST8SIA4, ST8SIA6, TMED10, MUC4, GCNT4, DSE, AP1G1, HLA-DQB2, RAB34, GCNT3, MUC7, AP3B2, PIKFYVE, MUC3A, COPA, HLA-DPA1, EXT2, EXT1, SCAP, HLA-DQA1, GORASP1,
HLA-DQA2, CHPT1, COPE, LPCAT2, SLC35A3, TRAPPC4, MAP4K2, HLA-DQB3, SYNRG, WNT5A, MMP16, WNT5B, FMOD, MUC17, MUC16, MMP11, ARRB1, MMP14, UGCG, GGTA1P, HLA-DQB1, AP4M1, ACAN, PROC, MUC19,
GALNT3, GALNT2, CHSY1, GALNT8, GALNT7, GALNT6, GALNT5, GALNT9, DSEL, CHSY3, SOD3, SAR1B, PROZ, CUL3, SDF4, SLC39A13, ATP7A, CDC42, KLHL12, DOP1B, MYO18A, CLTC, SLC2A4, BET1L, CLTB,
PRKCI, SLC35A4, UNC50, ACP3, ST6GALNAC5, MAP6D1, SCAMP3, COP1, POFUT4, CIT, SLC35A5, B4GALNT3, RAC1, INPP5E, LFNG, SYS1, B4GALNT2, MFNG, B4GALNT4, B3GALT1, BCAP31, GNPTG, STX5, NUMA1, POFUT3,
ST8SIA1, TRAPPC5, TRAPPC3, TRAPPC1, ST8SIA5, SEC16B, SEC16A, RFNG, ACTR3, RHBDD2, SEC23A, CHIC2, CYP2E1, STK16, CUX2, CLTA, CUX1, CLTCL1, SORT1, ACR, VPS45, PACS1, ATG9A, GNAS, LGR5,
GGA1, CABP7, RAB31, TMEM165, SLC24A5, SCAMP2, MLANA, CLIP3, TGOLN2, CALN1, SCYL2, PLEKHA8, VPS52, PLPP3, GCC2, LGR6, KIF13A, MMP24, MARCHF1, TMEM79, STX6, GSAP, RBFOX1, RAB11A, CERKL,
GPER1, RAB29, WDR44, SCAMP1, AP1AR, AP2B1, KLHL20, PHETA1, PHETA2, PRKD2, CLASP2, DPY30, AP3S2, PRKD1, CNST, GGA2, RAB11B, RAB13, SLC11A2, CBY1, SH3RF1, BACE1, ATP9B, BIRC6, ATXN2,
AP4S1, ATP9A, RAB43, ATP11B, SNX9, CDH1, GGA3, INPP5K, CORO7, ARFRP1, CHAC1, CLVS2, NBEA, RAB10, BICD1, CIMAP3, CHID1, TAS2R16, PLD4, ARL1, SMPD4, AP4B1, CA4, POSTN, TGFBI,
CLVS1, ARFGEF3, MON2, GOLGA1, LRRK2, LAP3, FLNA, PCSK1N, YIPF6, AQP2, SYT17, BECN1, STX4, CRHR1, TJAP1, VAMP5, SNAP25, PAM

Gene list: golgi apparatus part
Any constituent part of the Golgi apparatus, a compound membranous cytoplasmic organelle of eukaryotic cells, consisting of flattened, ribosome-free vesicles arranged in a more or less regular stack. (Gene Ontology, GO_0044431)
